Organism: Homo sapiens
Source: Enrichr library NCI-60 Cancer Cell Lines
Set type: genes highly expressed in a cancer cell line relative to other lines
Resource: http://biogps.org/downloads/

Genes (192):
PIGO, GPR65, HSP90B1, METTL22, AIRE, MSR1, ZNF202, TBX21, NRIP1, MT4, DNAH9, AGPAT4, TNIP2, C2CD2, IL24, CXCL8, PITPNC1, ATF6B, CCL20, KRT33B, ZFP64, SPHK1, PGK1, MAP3K7CL, ADAM19,
PTPRN2, SP110, AK5, CYP2D6, CCT8L2, EEF1D, MME, KRT34, AOX1, IL1B, KRTAP5-8, HAS2, LOC390998, ODF2, KDSR, CFLAR, ELAC2, DDX43, RGS3, NR2C2, KCTD12, SPEG, KAZN, PAPPA, MAPKAP1,
SLC35H1, UTF1, NEDD4L, RAB2A, IGHMBP2, HUNK, PLAUR, ESRRA, ADTRP, MTG1, APLP2, ZNRD2, KRT31, MOK, NLRP3, ARHGAP10, GM2A, FGFR2, SMYD5, LOC157627, PANX1, MAST2, KCNG1, LDAH, CEBPD,
CAPN2, KIAA1549L, CIDEA, SLC35C1, FGF2, TMPRSS15, MTHFD2L, RBMS1, ZNF696, NAV3, TGFBR2, CLPB, PPP1R15A, AP2S1, YY1, NTM, KNOP1, IL1A, SMAGP, ELOVL5, MTFR1, MMP9, POLD4, ADAMTS6, RMND5B,
PEX16, AIM2, CDH18, IL13RA2, SNCG, FDXR, CXCL1, QTGAL, ZNF335, AGFG1, HIVEP3, SIGLEC15, SPANXC, ZFTRAF1, HMGA2, SSTR5, SP100, MGC87042, GSDMD, UPP1, CSF2, NOSIP, FCAR, EGFR, LOC440895,
ZSWIM1, RNF2, ELK3, PTPN22, SERPINB2, NRIP3, POLR3F, FOXD1, KISS1, CXCL2, DLG4, RGS10, CEACAM3, MOB3B, TUBGCP2, CSF3, CLDN14, FOSL1, POMT2, RRAS, LIMS1, UTP18, BACH1, COL6A2, NPC1,
CDK17, PRKCE, CRADD, LOC100287025, NTNG1, TP53TG5, SPOUT1, HTR1A, SUGCT, SFTPB, DLC1, NCKAP1, NKX6-1, WDR74, TADA2A, ESM1, DYRK3, TEAD4, GART, PHC2, NEK3, KRT33A, PBX2, BTG1, TNIP3,
APCS, LOC100129656, MED24, INHBA, NRP2, CD93, UQCC1, HOXA6, MAP3K20, ATG13, IFT140, GRM1, TNFAIP1, SERPINB8, PCDHB12, SUPT3H, SIRT5

Gene list: LOX IMVI
